Organism: Homo sapiens
Source: Rat Genome Database disease ontology annotations
Evidence codes: EXP inferred from experiment; IAGP association of genotype and phenotype; IEP expression pattern

Genes annotated directly (11):
- CHEK2 (checkpoint kinase 2): IAGP from ClinVar
- SHCBP1 (SHC binding and spindle associated 1): EXP from CTD PMID:27572315
- CDKN1C (cyclin dependent kinase inhibitor 1C): IAGP from ClinVar PMID:21447370
- VIM (vimentin): EXP from CTD PMID:15043115
- TP53 (tumor protein p53): IAGP from ClinVar PMID:10526004
- SSX1 (SSX family member 1): EXP from CTD PMID:27572315; IAGP from OMIM; IAGP from ClinVar PMID:25741868
- SSX2 (SSX family member 2): EXP from CTD PMID:9428816
- SS18 (SS18 subunit of BAF chromatin remodeling complex): EXP from CTD PMID:27572315; IAGP PMID:7951320
- SMARCB1 (SWI/SNF related BAF chromatin remodeling complex subunit B1): IEP PMID:26520417
- BCL2 (BCL2 apoptosis regulator): EXP from CTD PMID:16450387
- APC (APC regulator of Wnt signaling pathway): IAGP from ClinVar PMID:27993330

Disease: synovial sarcoma
A synovium cancer which develops in the synovial membrane of the joints.
Identifier: DOID:5485
Synonyms: synovial sarcomas; Synovioma; synoviomas
Parent terms: is a sarcoma; is a synovium cancer; is a Connective Tissue Neoplasms
